HP_CYTOPLASMIC_ANTINEUTROPHIL_ANTIBODY_POSITIVITY
Homo sapiens, MSigDB 2026.2.Hs, Human Phenotype Ontology

Cytoplasmic antineutrophil antibody positivity. The presence of autoantibodies in the serum that react against proteins predominantly expressed in cytoplasmic granules of neutrophils. [https://orcid.org/0000-0002-7440-8864, PMID:14646155, PMID:24854381, PMID:27481040, PMID:28661185]

Exact source: HP:0032230

Members (13):
- SERPINA1 (serpin family A member 1)
- MPV17 (mitochondrial inner membrane protein MPV17)
- STING1 (stimulator of interferon response cGAMP interactor 1)
- CTLA4 (cytotoxic T-lymphocyte associated protein 4)
- PTCRA (pre T cell antigen receptor alpha)
- TAP2 (transporter 2, ATP binding cassette subfamily B member)
- RFXANK (regulatory factor X associated ankyrin containing protein)
- PRTN3 (proteinase 3)
- EIF2AK4 (eukaryotic translation initiation factor 2 alpha kinase 4)
- PTPN22 (protein tyrosine phosphatase non-receptor type 22)
- HLA-DPA1 (major histocompatibility complex, class II, DP alpha 1)
- DOCK11 (dedicator of cytokinesis 11)
- HLA-DPB1 (major histocompatibility complex, class II, DP beta 1)
